Positive Regulation of Smooth Muscle Cell Proliferation (GO:0048661)
Homo sapiens, Enrichr library GO Biological Process 2026

Set type: genes annotated to a Gene Ontology biological process
Resource: http://www.geneontology.org/

Genes (50):
ADAMTS1 AIF1 AKT1 BMP4 BMPR1A CCL5 CCN4 CDH13 CX3CL1 DNMT1 EDN1 ELANE EREG ERN1 FGF2 FGF9 FOXJ2 FOXP1 GJA1 HDAC1 HES5 HMOX1 HTR1B ID2 IGF1
IGFBP5 IL10 IL18 IL6 IL6R JUN LDLRAP1 MEF2D MFN2 MMP2 MMP9 NOX1 NR4A3 P2RY6 PDGFB PDGFRB PHB1 PIK3R1 RBPMS2 RGCC SERPINF2 TGFB1 THBS1 TNF XBP1
